microRNA set: Mrpl43
Species: Mus musculus
Database: miEAA, miRTarBase mature

microRNAs (3):
mmu-miR-1946a, mmu-miR-3066-5p, mmu-miR-453
